Organism: Saccharomyces cerevisiae S288C
Source: Gene Ontology annotations
Aspect: biological process
Evidence codes: IMP mutant phenotype; IPI physical interaction

Genes annotated directly (3):
- PSY2 (Psy2p): involved in, IMP PMID:24277933
- ASC1 (40S ribosomal protein RACK1 ASC1): involved in, IMP PMID:17591772; IPI with CYR1 PMID:17591772
- PPH3 (phosphoprotein phosphatase PP4 catalytic subunit PPH3): involved in, IMP PMID:24277933

Further genes annotated to more specific terms (1):
- PDE1 (3',5'-cyclic-nucleotide phosphodiesterase PDE1)

GO term: negative regulation of glucose mediated signaling pathway
Any process that stops, prevents or reduces the frequency, rate or extent of glucose mediated signaling pathway.
Identifier: GO:1902660
Synonyms: down regulation of glucose mediated signaling pathway; down regulation of glucose mediated signalling; down-regulation of glucose mediated signaling pathway; down-regulation of glucose mediated signalling; downregulation of glucose mediated signaling pathway; downregulation of glucose mediated signalling
Parent terms: is a negative regulation of signal transduction; is a regulation of glucose mediated signaling pathway
Regulates: negatively regulates glucose mediated signaling pathway
Child terms with annotated genes: negative regulation of adenylate cyclase-activating glucose-activated G protein-coupled receptor signaling pathway (1)
